Relations of Homo sapiens INTS8 in MSigDB transcription factor motif sets, through Pathway Commons

INTS8 has its expression controlled by FOXO4; NR6A1; POU3F1; ZNF384.